Porphyria Cutanea Tarda, Type I
Rattus norvegicus, Rat Genome Database disease ontology annotations

Identifier: DOID:9009031
Synonyms: PCT, sporadic type; PCT, type I
Parent terms: is a porphyria cutanea tarda
Evidence codes: ISO sequence orthology

Genes annotated directly (1):
- Urod (uroporphyrinogen decarboxylase): ISO from ClinVar PMID:25741868
